# PRDM4 (PR/SET domain 4)

Organism: Homo sapiens
Source: UniBind robust binding sites
Method: ChIP-seq peaks with a well-placed motif match, within 1000 bases of a transcription start site; from most of the collection's experiments

Genes with a site, most supported first (873):
MIR551A ICMT-DT PER3 CLSTN1 UBE4B DHRS3 ENSG00000288927 EFHD2 LOC124903852 SPEN SPEN-AS1 RPL22P3 CROCCP3 RCC2 ENSG00000290096 ZNF436 Y_RNA ZNF436-AS1 GRHL3 AL445648.1 IFI6 MED18 AZIN2 THRAP3 MNMIP1
SNIP1 SMAP2 RIMS3 HIVEP3 CDKN2C ENSG00000290102 BTF3L4 GLIS1 USP24 LINC02777 RAVER2 GNG12-AS1 AC092813.2 FUBP1 SPATA1 GNG5 LMO4 TGFBR3 SORT1 RBM15 RBM15-AS1 DENND2C VANGL1 TTF2 CD101-AS1
RNVU1-31 ENSG00000287978 RNVU1-7 H2BC18 CA14 AC242988.1 ECM1 FALEC AL138899.1 TAGLN2 ATF6 ATF6-DT PBX1-AS1 METTL13 BRINP3 BRINP3-DT MTARC1 ENSG00000289348 COX20 BX323046.2 ENSG00000229672 NET1 IL15RA AL390294.1 DHTKD1
ENSG00000277563 ENSG00000228667 ABI1 EPC1 PARD3 TMEM72 CDK1 JMJD1C CTNNA3 HNRNPH3 PBLD SLC25A16 LINC02622 KAT6B IFIT1 CPEB3 MARCHF5 LCOR GOLGA7B GOLGA7B-DT AL513542.1 SFXN3 CALHM2 ENSG00000234699 NEURL1
MXI1 ENSG00000233547 EMX2 RAB11FIP2 CASC2 CHST15 AL731577.2 RPS27P18 CYP2E1 NUP98 PGAP2 TUB DENND5A NAV2-AS4 NAV2 ENSG00000270607 FANCF EIF3M HIPK3 TP53I11 PHF21A MDK AMBRA1 MTCH2 WDR74
RNU2-2 SPINDOC COX8A ENSG00000256100 PRDX5 TRMT112 ARL2 ARL2-SNX15 NEAT1 ENSG00000290057 MASCRNA TALAM1 ACTN3 AP001885.2 PGM2L1 AP001372.1 AAMDC ENSG00000245552 TMEM123 TMEM123-DT C11orf65 RDX ARHGAP20 ENSG00000289553 AP001970.1
MSANTD2 MSANTD2-AS1 AP000821.1 RNU4ATAC16P CCND2 ENSG00000285901 FERRY3 RAD51AP1 CLSTN3 AC018653.3 ENSG00000214826 LOC374443 ENSG00000256155 ETV6 APOLD1 EMP1 PLEKHA5 FGFR1OP2 FAR2 TMTC1 TSPAN11 DDX11 DDX11-AS1 SINHCAF FLJ13224
CPNE8 ENSG00000257718 ARID2 ENSG00000289229 LIMA1 AAAS ENSG00000274817 ENSG00000277129 HOXC4 ENSG00000273046 CDK2 PMEL MYL6B NAB2 MBD6 DDIT3 CTDSP2 CRADD-AS1 USP44 PGAM1P5 GLT8D2 CHST11 AC079384.2 SPPL3 ENSG00000286493
SETD1B LINC01089 FGF9 ENSG00000289860 ENSG00000186184 NBEA FOXO1 ELF1 DGKH AKAP11 ENSG00000271216 SUCLA2 NUDT15 ITM2B AL157813.1 ENSG00000287599 FNDC3A PHF11 SPRYD7 INTS6 INTS6-AS1 DHRS12 ENSG00000231856 NEK3 ENSG00000250299
ENSG00000273784 ENSG00000289878 ABCC4 DNAJC3 DNAJC3-DT OXGR1 TM9SF2 ENSG00000203441 CLYBL-AS2 TMTC4 ERCC5 EFNB2 COL4A2 COL4A1 MIR8073 ING1 SOX1-OT MCF2L ENSG00000235280 ENSG00000289354 ADPRHL1 SUPT16H LOC107984643 DHRS4L1 AL136295.2
NUBPL ENSG00000257155 NPAS3 LRR1 RPS29 KLHDC1 NEMF RN7SL3 MIR6076 PYGL NID2 MIR4308 MAPK1IP1L SIX1 PPP2R5E ENSG00000261242 MIR625 GPHN AL359232.1 ZFP36L1 LINC02288 LGMN AL390254.1 CCDC85C AL160313.1
GABRB3 KLF13 GCHFR EHD4 ELL3 SERF2 ARPP19 CCPG1 PIERCE2 MNS1 ENSG00000259285 ENSG00000259347 MAN2C1 ENSG00000260274 ENSG00000288592 AKAP13 MIR7706 MSRB1 NDUFB10 TFAP4 BMERB1 MARF1 ENSG00000280265 UBFD1 EARS2
ENSG00000289171 ENSG00000205414 IRX3 AC018553.2 CCDC102A NRN1L NFAT5 MIR1538 ENSG00000279757 AC002044.1 ZFHX3 AC009054.1 AC009054.2 CMIP GSE1 SLC22A31 SMG6 SRR C1QBP SLC16A11 NDEL1 ENSG00000262074 MFAP4 TRAF4 AC010761.2
PHF12 TP53I13 ABHD15 ENSG00000290082 AC104564.4 ATAD5 MIR4733HG SLFN12 GGNBP2 AC243773.2 PCGF2 PSMB3 ENSG00000265799 KCNH4 ATP6V0A1 AC103703.1 FZD2 ZNF652 ZNF652-AS1 ANKRD40 ENSG00000278863 MIR4729 RNFT1 RNFT1-DT WFDC21P
ARHGAP27P1-BPTFP1-KPNA2P3 WIPI1 KCNJ2 KCNJ2-AS1 COG1 TTYH2 MGC16275 GPRC5C NT5C ENSG00000279035 TMEM94 ACOX1 TEN1 TEN1-CDK3 AC111170.1 AC021683.5 TMC6 GAA LINC01895 TGIF1 ENSG00000262001 AP005432.1 PSMG2 SPIRE1 AP005131.2
CABLES1 NPC1 TTC39C TTC39C-AS1 OSBPL1A RNF125 ENSG00000263917 SETBP1 DYM SMAD4 ENSG00000289868 ONECUT2 NEDD4L PHLPP1 TIMM21 FBXO15 MBP ENSG00000279077 ENSG00000279753 ATP5F1D PWWP3A LMNB2 MFSD12 AC005786.2 TJP3
MATK SAFB2 SAFB ZNF562 PPAN PPAN-P2RY11 PDE4A CARM1 CCDC159 SYCE2 MIR5695 ENSG00000279044 IER2 BST2 BISPR KCNN1 AC008507.2 LSR ZNF607 ENSG00000267552 PVR GIPR IGFL4 IGFL2 CCDC9
CARD8 CARD8-AS1 SULT2B1 FUT2 CPT1C ADM5 AC011495.3 ZNF480 AC010320.3 LAPTM4A ENSG00000223734 PRKD3 CDC42EP3 AC009236.1 EFEMP1 LOC105369167 CNRIP1 ANTXR1 MOB1A ANKRD23 ACTR3-AS1 CYP27C1 SPOPL ENSG00000228043 LRP1B
ZEB2 ZEB2-AS1 ENSG00000275372 LOC105373682 NMI NR4A2 BAZ2B BAZ2B-AS1 ERICH2 ENSG00000234350 LNPK NFE2L2 AC079305.1 FKBP7 STAT4-AS1 HSPE1 HSPD1 HSPE1-MOB4 ABI2 AC080075.1 CTDSP1 ABCB6 RNF228 SOX12 NRSN2-AS1
NRSN2 STK35 DNAAF9 ENSG00000288577 ADRA1D PRNP BTBD3 KIF16B RIN2 AL121761.1 AL049648.1 AL121759.2 KIZ HM13-AS1 MROH8 RPN2 CEBPB-AS1 MRGBP PTK6 RTEL1 BTG3-AS1 ENSG00000156273 SLC5A3 MRPS6 ENSG00000272657
KCNE1 SH3BGR ENSG00000237864 ENSG00000289546 COL6A1 UBE2L3 AL008721.2 C22orf31 PES1 PIK3IP1 ENSG00000228839 GGA1 ENSG00000291015 SUN2 PDGFB AL031590.1 POLDIP3 Z93241.1 RNU12 MIR4763 MIRLET7B GRAMD4 PPARG AC090952.2 SATB1
TGFBR2 VILL ZNF620 ENSG00000285539 ELP6 TRAIP TEX264 LOC124906237 SELENOK ENSG00000289063 CACNA2D3 FLNB CEP15 PTPRG-AS1 ADAMTS9 ARL6IP5 FOXP1 ENSG00000270562 GBE1 CRYBG3 ENSG00000282527 NFKBIZ DZIP3 NECTIN3 ENSG00000242242
ARHGAP31-AS1 SLC49A4 ITGB5 AMOTL2 ANAPC13 CEP63 ENSG00000288700 FAIM RN7SL724P DIPK2A TSC22D2 AC117394.2 ENSG00000289885 PLCH1 FNDC3B NLGN1 ENSG00000226779 USP13 AC084211.1 B3GNT5 MAP6D1 ENSG00000283625 MAP3K13 ENSG00000214145 UBXN7
UBXN7-AS1 ENSG00000232065 DRC9 LMLN NOP14 GRK4 NKX3-2 TAPT1 TAPT1-AS1 PI4K2B ENSG00000288940 N4BP2 ENSG00000205794 LINC02265 AC105389.1 SRP72 ENSG00000289393 BTC G3BP2 USO1 NAAA NUP54 ENSG00000286074 FGF5 SEC31A
COPS4 HELQ MRPS18C MAPK10 PTPN13 UBE2D3 ENSG00000246560 CXXC4-AS1 TET2 SGMS2 LEF1-AS1 PITX2 NDST3 FGF2 AFG2A NUDT6 AC097462.3 JADE1 TBC1D9 ENSG00000273472 SLC10A7 RPS3A RN7SL446P ETFDH C4orf46
NEK1 GALNT7-DT CDKN2AIP LRP2BP ANKRD37 CYP4V2 FLJ38576 LOC646012 SUB1 ENSG00000177738 ENSG00000251131 ANXA2R ANXA2R-AS1 MCIDAS OCLN LINC02230 ZBED3 ZBED3-AS1 PDE8B AC108482.2 AP3B1 SSBP2 AC026726.1 ARRDC3-AS1 AC093298.2
NR2F1 GLRX CAST AC009126.1 PGGT1B AC008494.3 FEM1C DMXL1 ENSG00000249494 TNFAIP8 SNX2 ENSG00000120709 CDC25C NR3C1 MIR378H AC025437.3 AC091979.1 HMMR NUDCD2 ENSG00000253269 TLX3 ENSG00000275038 LINC01411 ENSG00000279821 HNRNPH1
TRIM41 MIR4638 SERPINB1 AL031123.5 ENSG00000219993 SLC35B3 ENSG00000285219 MAK SYCP2L AL157373.2 PHACTR1 RANBP9 JARID2 JARID2-AS1 GMPR ATXN1 ENSG00000229931 ENSG00000289863 STMND1 KIAA0319 H4C1 H2BC5 ENSG00000289117 ENSG00000291338 H2BC11
H3C10 ZKSCAN3 MICA ENSG00000288587 SRSF3 BYSL MED20 ENSG00000288721 HSP90AB1 OGFRL1 TENT5A SYNCRIP SEC63 ENSG00000272476 ENSG00000287044 TRAF3IP2 GJA1 L3MBTL3 CCN2 LINC01013 HEBP2 ENSG00000215878 AL138916.1 MIR1273C SRP72P2
LINC02901 WDR27 GET4 ENSG00000224079 EIF3B TNRC18 AC092171.4 RAC1 VWDE ETV1 KLHL7 ENSG00000230658 ENSG00000253552 HOXA9 SCRN1 ENSG00000227014 GGCT BBS9 ENSG00000228015 GLI3 SUMF2 POM121 AC211476.2 PMS2P7 STAG3L3
CLDN4 METTL27 RFC2 HSPB1 ENSG00000289059 PTPN12 SEMA3C ADAM22 FZD1 ZNF394 TSC22D4 ENSG00000289760 TRIP6 MIR6875 UFSP1 TRIM56 ENSG00000233705 LAMB1 MIR3666 MET AC018638.7 CEP41 MKLN1 LINC-PINT CREB3L2-AS1
DENND2A ENSG00000285904 SSBP1 WEE2-AS1 CUL1 AC005229.4 ENSG00000241456 PRKAG2 ENSG00000239911 XKR6 AF131215.7 CTSB LONRF1 AP006248.6 MTUS1 MTUS1-DT PSD3 NEFM AF106564.1 DPYSL2 TRIM35 PTK2B DUSP4 ENSG00000285601 RNF122
AC124067.1 DDHD2 AC084024.4 HGSNAT MTFR1 PPP1R42 EYA1 E2F5 ENSG00000260493 RBIS TMEM64 LOC124906712 FSBP CFAP418 CFAP418-AS1 LOC101927245 LRP12 ENSG00000251003 HAS2 ATAD2 SQLE SQLE-DT TRIB1 ZFAT ENSG00000181135
EPPK1 KIFC2 TMEM276 SLC33A2 LINC01231 PTPRD-AS1 NFIB MLLT3 HINT2 SLC25A51 TJP2 PCA3 FOXB2 ENSG00000290551 QNG1 LOC124900285 DAPK1 ENSG00000289123 ROR2 FAM120AOS TMOD1 MSANTD3 PGAP4 ENSG00000234323 SVEP1
DENND1A MIR181A2HG ENSG00000236643 PIP5KL1 AL157938.4 RALGDS DIPK1B MRPL41 CD99P1 MIR6089 LINC03112 TCEANC SCML2 DDX3X PQBP1 KCND1 PRAF2 WNK3 UPRT SLC25A53 TMEM255A GPC3-AS1 ARHGEF6
